GO term: glycerophosphodiester transmembrane transport
Species: Aspergillus nidulans FGSC A4
Database: Gene Ontology annotations
Description: The process in which a glycerophosphodiester is transported across a membrane. Glycerophosphodiesters are small molecules composed of glycerol-3-phosphate and an alcohol, for example, glycerophosphoinositol.
Identifier: GO:0001407
Parent terms: is a organophosphate ester transport; is a transmembrane transport
Aspect: biological process
Evidence codes: IBA biological aspect of ancestor

Genes annotated directly (3):
- ANIA_02864 (uncharacterized protein): involved in, IBA
- ANIA_05549 (putative MFS phospholipid transporter (Git1)): involved in, IBA
- ANIA_05935 (putative MFS phosphate transporter): involved in, IBA
